Disease: fibrodysplasia ossificans progressiva
Species: Danio rerio
Database: Alliance of Genome Resources disease annotations
Description: A connective tissue disease that is characterized by progressive ossification of skeletal muscle, fascia, tendons, and ligaments and has material basis in heterozygous mutation in the ACVR1 gene.
Identifier: DOID:13374
Synonyms: ACVR1-RELATED CONDITION; FOP; myositis ossificans progressiva; progressive myositis ossificans; progressive ossifying myositis; stone man syndrome
Parent terms: is a autosomal dominant disease; is a connective tissue disease
Evidence codes: IEA electronic annotation

Associated genes (7):
- acvr1l (activin A receptor, type 1 like): implicated via orthology, IEA based on ACVR1 (Hsa), Acvr1 (Mmu), sax (Dme)
- acvrl1 (activin A receptor like type 1): implicated via orthology, IEA based on sax (Dme)
- bmp4 (bone morphogenetic protein 4): implicated via orthology, IEA based on Bmp4 (Mmu)
- bmp5 (bone morphogenetic protein 5): implicated via orthology, IEA based on gbb (Dme)
- bmp6 (bone morphogenetic protein 6): implicated via orthology, IEA based on gbb (Dme)
- bmp7a (bone morphogenetic protein 7a): implicated via orthology, IEA based on gbb (Dme)
- bmp7b (bone morphogenetic protein 7b): implicated via orthology, IEA based on gbb (Dme)
